Organism: Mus musculus
Source: PANTHER Pathway, Enrichment Map gene sets
Note: members projected from human orthologs

Genes (65):
- Akt1 (Akt serine/threonine kinase 1)
- Akt2 (Akt serine/threonine kinase 2)
- Akt3 (Akt serine/threonine kinase 3)
- Araf (Araf proto-oncogene, serine/threonine kinase)
- Fgfr1 (fibroblast growth factor receptor 1)
- Fgfr2 (fibroblast growth factor receptor 2)
- Fgfr3 (fibroblast growth factor receptor 3)
- Fgfr4 (fibroblast growth factor receptor 4)
- Frs2 (fibroblast growth factor receptor substrate 2)
- Frs3 (fibroblast growth factor receptor substrate 3)
- Grap (GRB2-related adaptor protein)
- Hras (Hras proto-oncogene, GTPase)
- Map2k1 (mitogen-activated protein kinase kinase 1)
- Map2k2 (mitogen-activated protein kinase kinase 2)
- Map2k3 (mitogen-activated protein kinase kinase 3)
- Map2k4 (mitogen-activated protein kinase kinase 4)
- Map2k6 (mitogen-activated protein kinase kinase 6)
- Map2k7 (mitogen-activated protein kinase kinase 7)
- Map3k2 (mitogen-activated protein kinase kinase kinase 2)
- Map3k3 (mitogen-activated protein kinase kinase kinase 3)
- Map3k4 (mitogen-activated protein kinase kinase kinase 4)
- Map3k5 (mitogen-activated protein kinase kinase kinase 5)
- Map3k6 (mitogen-activated protein kinase kinase kinase 6)
- Mapk1 (mitogen-activated protein kinase 1)
- Mapk10 (mitogen-activated protein kinase 10)
- Mapk11 (mitogen-activated protein kinase 11)
- Mapk12 (mitogen-activated protein kinase 12)
- Mapk13 (mitogen-activated protein kinase 13)
- Mapk14 (mitogen-activated protein kinase 14)
- Mapk3 (mitogen-activated protein kinase 3)
- Mapk8 (mitogen-activated protein kinase 8)
- Mapk9 (mitogen-activated protein kinase 9)
- Nras (Nras proto-oncogene, GTPase)
- Pebp1 (phosphatidylethanolamine binding protein 1)
- Pik3c2a (phosphatidylinositol-4-phosphate 3-kinase catalytic subunit type 2 alpha)
- Pik3c2b (phosphatidylinositol-4-phosphate 3-kinase catalytic subunit type 2 beta)
- Pik3c3 (phosphatidylinositol 3-kinase catalytic subunit type 3)
- Pik3ca (phosphatidylinositol-4,5-bisphosphate 3-kinase catalytic subunit alpha)
- Pik3cb (phosphatidylinositol-4,5-bisphosphate 3-kinase catalytic subunit beta)
- Pik3cd (phosphatidylinositol-4,5-bisphosphate 3-kinase catalytic subunit delta)
- Plcg1 (phospholipase C, gamma 1)
- Plcg2 (phospholipase C, gamma 2)
- Prkca (protein kinase C, alpha)
- Prkcb (protein kinase C, beta)
- Prkcd (protein kinase C, delta)
- Prkce (protein kinase C, epsilon)
- Prkcg (protein kinase C, gamma)
- Prkch (protein kinase C, eta)
- Prkci (protein kinase C, iota)
- Prkcq (protein kinase C, theta)
- Prkcz (protein kinase C, zeta)
- Ptpn6 (protein tyrosine phosphatase, non-receptor type 6)
- Rac1 (Rac family small GTPase 1)
- Rac2 (Rac family small GTPase 2)
- Raf1 (Raf1 proto-oncogene, serine/threonine kinase)
- Rasa1 (RAS p21 protein activator 1)
- Rasa4 (RAS p21 protein activator 4)
- Shc1 (src homology 2 domain-containing transforming protein C1)
- Shc3 (src homology 2 domain-containing transforming protein C3)
- Sos1 (SOS Ras/Rac guanine nucleotide exchange factor 1)
- Sos2 (SOS Ras/Rho guanine nucleotide exchange factor 2)
- Spry1 (sprouty RTK signaling antagonist 1)
- Spry2 (sprouty RTK signaling antagonist 2)
- Spry3 (sprouty RTK signaling antagonist 3)
- Spry4 (sprouty RTK signaling antagonist 4)

Pathway: FGF signaling pathway
Identifier: P00021
